Gene set: dynll1
Organism: Homo sapiens
Source: Harmonizome dataset GeneRIF Biological Term Annotations
Set type: biological term
Association: gene-biological term associations from literature-supported statements describing functions of genes
Measurement: association by literature curation
dynein, light chain, LC8-type 1. Cytoplasmic dyneins are large enzyme complexes with a molecular mass of about 1,200 kD. They contain two force-producing heads formed primarily from dynein heavy chains, and stalks linking the heads to a basal domain, which contains a varying number of accessory intermediate chains. The complex is involved in intracellular transport and motility. The protein described in this record is a light chain and exists as part of this complex but also physically interacts with and inhibits the activity of neuronal nitric oxide synthase. Binding of this protein destabilizes the neuronal nitric oxide synthase dimer, a conformation necessary for activity, and it may regulate numerous biologic processes through its effects on nitric oxide synthase activity. Alternate transcriptional splice variants have been characterized. [provided by RefSeq, Jul 2008] (NCBI Entrez Gene Database, 8655)

Genes (4):
- GPHN (gephyrin)
- POLR2M (RNA polymerase II subunit M)
- ATMIN (ATM interactor)
- DYNLL1 (dynein light chain LC8-type 1)
